regulation of neurotransmitter receptor localization to postsynaptic specialization membrane (GO:0098696)
Rattus norvegicus, miEAA, GO Annotations indirect mature

microRNAs (1):
- rno-miR-290
